# ZBTB1 human tf ARCHS4 coexpression

Organism: Homo sapiens
Source: Enrichr library ARCHS4 TFs Coexp
Set type: genes whose expression correlates most with the named gene across public RNA-seq samples
Resource: http://amp.pharm.mssm.edu/archs4

Genes (299):
AHSA2P, FYB1, TRIP12, CTSS, SNRK, TPT1, CYTH1, FAM107B, WIPF1, P2RY10, RBL2, TNFRSF14, KCNA3, BCL11B, DEF6, HERC1, PTPRJ, TCF7, RBM33, LRRC37A4P, USP15, NCKAP1L, NR3C1, SPG11, PIK3R1,
KDM2A, WDR26, UBR5, GPR174, PLCB2, ATP11B, H4C8, ZFC3H1, TRIM38, CTB-133G6.1, RP13-93L13.1, MSN, PIKFYVE, TMEM123, FLI1, CD86, AHNAK, BTG1, CNTRL, AKAP13, DDX5, TLR4, BIVM-ERCC5, TMC8, KLF3,
ADCY7, BTLA, TUT7, UTRN, LNPEP, NSD1, VPS13C, SMG1P2, RASSF5, PIK3AP1, SSH2, RASGRP1, GVINP1, RP11-686D22.10, SP100, SYNE3, PELI1, DMXL2, RP11-488L18.4, GPCPD1, POLR1HASP, CREBRF, ZNF800, H2BC8, PTPN22,
NUFIP2, UHMK1, STARD5, CHD2, SAMD9, IL7R, SMCR8, ANKRD13A, CD48, ATM, ATXN7, RESF1, ASXL2, IKZF1, NFKBIZ, KDM4C, HIPK1, ITGAL, JADE2, MAP3K1, SMG1, MPEG1, JAK1, HSBP1L1, DOCK2,
LENG8, FOSL2, HIVEP2, OGT, ELF1, DYRK1A, SORL1, PURB, DDX17, APBB1IP, KHNYN, RIPOR2, PRDM2, PPP4R3A, E2F3P1, BLTP1, KAT6A, PARP4, PTPRC, RCSD1, FBRS, MYO9B, RIC1, USP24, RELCH,
ZDHHC20, FNBP1, NLRC3, PRKCH, TRAF3IP3, MED13L, SF3B1, DPYD, LRRC37A15P, ROCK1, SYK, WAPL, STK17B, FNBP4, TEP1, IQGAP1, ESYT2, AFTPH, WDFY4, STK10, ARAP2, DOCK8, DOCK11, BACH1, ISY1-RAB43,
RASA3, GNA13, ITGA4, CARD11, RAPGEF1, DENND4C, MTF1, KLF13, SAMHD1, DNAH1, PARP8, TAP2, ITSN2, HAPSTR1, MYCBP2, ARHGAP30, CASP8, BTAF1, ZNF217, PABPC1P7, PIK3CD, TNFAIP3, CMTM6, HECA, AHR,
ERAP1, LCP2, EMB, SP3, TET2, CSGALNACT2, NAP1L4P1, ELK4, CHD1, DOCK10, ITK, RASGRP2, ARHGEF1, STAT6, SLFN5, NIN, PDS5A, NLRC5, SRSF5, AC013264.1, ATXN1L, RNF169, RASAL3, MED13, IRAK3,
OTUD4, ERBIN, IL10RA, TTC7A, PPTC7, BTN3A1, LY75, TMC6, PARVG, LCP1, DDX3X, SF1, RP11-681L4.2, CTD-2207O23.3, MAP3K2, MBNL1, BCL2, WDR81, STX11, ACTR3, RP11-434I12.5, FAM13B, ARHGAP45, EPC1, FGL2,
USP8P1, MICD, IFI16, FMNL1, MBOAT1, KLF10, BIRC6, ANKRD44, SASH3, ETS1, MYH9, PREX1, NBPF19, SETX, ARRDC2, RANBP2, BRD2, SLC12A6, MARF1, STK4, CCDC88C, GBP2, EVI2B, KBTBD2, RUNX3,
CYBB, MYO1G, RP3-477O4.5, CDC42SE1, P2RY8, MCL1, CSRNP1, RBM39, CLK1, CTD-2666L21.1, PIK3R5, ARHGAP4, MEX3C, SOS2, TAGAP, MBD2, OSBPL8, MORC3, TXNIP, PCNX1, JAK2, RP1-34B20.4, LAPTM5, TRAPPC10, BTN3A3,
TPP2, MALT1, JMJD1C, CYLD, PLEK, KDM7A, PPM1M, HCLS1, ZZEF1, PLEKHA2, LYST, SLC7A6, SMCHD1, CEP120, CYTIP, SMARCA2, MLLT6, SP140, HLA-DMB, SRRM2, BAZ1A, AKNA, PARP14, RP11-564A8.8
